# autosomal recessive dyskeratosis congenita 3

Organism: Danio rerio
Source: Alliance of Genome Resources disease annotations
Evidence codes: IEA electronic annotation

A dyskeratosis congenita that has material basis in an autosomal recessive mutation of the WRAP53 gene on chromosome 17p13.1.

Associated genes (1):
- wrap53 (WD repeat containing, antisense to TP53): implicated via orthology, IEA based on WRAP53 (Hsa)

Identifier: DOID:0070019
Synonyms: DKCB3; WRAP53-RELATED CONDITION
Parent terms: is a Autosomal Recessive Dyskeratosis Congenita
